Gene list: Lymphoblastoid BTO:0000773 X126.126 HM57.GM12878
Species: Homo sapiens
Database: Enrichr library ProteomicsDB 2020
Set type: proteins with high abundance in a cell line or tissue by mass spectrometry
Resource: https://www.proteomicsdb.org/

Genes (168):
ADAT1, AHDC1, AIMP2, ALDH1L2, ARHGAP39, ATF2, ATP5IF1, BABAM1, BARD1, BATF, BCOR, BST2, BTBD16, C12orf57, CARD16, CASZ1, CBFA2T2, CBX5, CCNDBP1, CD27, CD69, CD74, CD79B, CDKN2C, CENPE,
CHCHD5, CHMP4A, CORO1A, CSPP1, CTDSP1, CYB561D2, DCAF6, EPC1, EVI5, EWSR1, EXOSC8, FAAH2, FAAP100, FAS, FBXO11, FCER1G, FGD2, GABPB1, GBP2, GNPTAB, GORASP2, GPSM3, GTF2IRD1, H1-3, HAUS1,
HAUS8, HCLS1, HMGN1, HMGN3, HNF1B, HNRNPH2, HNRNPUL2, IFIT1, IGHA1, INIP, ITGB8, JAGN1, KDM6A, LARP6, LATS1, LDAF1, LMTK2, LPXN, LRCH4, LSP1, LYST, MANSC1, MAP4, MAPK12, MRPS18A,
MTDH, MYCBP, NAA20, NDEL1, NDUFS7, NDUFS8, OCC1, PDCD5, PEA15, PHF12, PHF21A, PHPT1, PI4K2B, PJA2, PLIN3, PLSCR1, PLXNA2, POLI, POMP, POU2F2, PPP3CB, PRKACA, PRKD3, PSMA7, PSME1,
PTP4A1, QTMAN, RABGGTB, RAD23A, RECQL, REST, RFFL, RGL2, RNF115, RPL34, RRAGC, SAFB, SEMA7A, SENP6, SERPINB9, SF3A2, SF3B2, SGTA, SIDT2, SIK2, SLC39A1, SLIT3, SLTM, SNRPC, SNX14,
SP100, SPCS1, SREBF2, SREK1, SREK1IP1, SRP19, SRSF8, STAP1, STARD13, STX4, STX6, SYAP1, TBX3, TIFA, TIGAR, TM7SF3, TMEM160, TMEM50B, TNFAIP3, TNFRSF13B, TNRC18, TNRC6C, TOR1B, TPCN1, TRANK1,
TRAPPC3, TRERF1, TRIAP1, TSSC4, TTC21B, UBE2E2, UBFD1, UBLCP1, UEVLD, UQCRB, USP40, VMA12, WIPF1, WWTR1, XIAP, ZBTB2, ZNF346, ZNF706
